BARHL2 (BarH like homeobox 2)
Homo sapiens, ChEA3 tissue library, osteoblast

Content: genes co-expressed with the factor in samples of this tissue

Co-expressed genes (300):
CT45A5, TLX3, AC144838.2, OR4K3, OR5D3, RP11-261B23.2, RP11-361M10.4, TRIM53BP, MPPED1, CECR2, IGLV11-55, GAGE2E, OTX2, RYR1, IGLL1, KCNC1, CNGA2, IGKV4-1, RP11-167P22.5, RP11-234B24.5, RP11-98L5.4, SLC25A1P3, GOT1L1, OR10G3, DMP1,
FEV, RP11-96L14.8, GAGE2A, SORL1, SPEM1, SLC32A1, AMBN, UNC45B, PLAC8, FRMPD1, SLC6A16, UGT8, KLK6, MAGEA2, ACTN2, ANTXRLP1, TRIM58, MTCYBP15, KLHL40, GATA4, FREM2, FCER1A, MROH4P, ABCC8, FOXN1,
WSCD1, SPATA31C2, MAGEC1, PDX1, DUX4L13, GH2, IGHVII-65-1, DPYSL5, UGT2B4, KCNK5, NOS2, TIE1, GPR50, SPAG6, CCDC150, IGLL5, PDCD1, CCL14, SLITRK5, FXYD6P1, SEMA6B, CACNA1S, RP11-296L22.7, ADGRG5, ADD2,
PGCKA1, OVOS2P, TBC1D3P7, RNF157, IKZF1, NLRP7, HAPLN2, AMPD1, SAGE1, MAGEB1, ANKRD18A, RP11-126O22.4, CCL24, PHB1P4, RP11-203F10.1, RP11-497J7.4, NPBWR1, ERBB3, RBFOX1, GGA2, RP3-400B16.2, GPR55, LMOD2, DHRS2, NRAP,
FXYD6-FXYD2, CFC1, CXCL17, MYO18B, SPTB, TUBBP5, WNK2, AQP2, PDE10A, REXO1L12P, CNTN1, LAMC3, KCNQ2, CRHR1, DUSP13B, KSR2, CH17-248H7.3, SLC29A4, SSTR3, KRTAP10-4, RAB3C, TDRD15, PPP1R1A, NOP56P2, SYNPO2L,
CD34, PRF1, TRIM72, TPH1, KCNJ11, CHRNA4, PIF1, MUC2, SLC35F1, SCN5A, FBN3, TNFRSF13C, OTOG, ARHGAP11B, EXOC3L4, MYO3A, MYBPC1, SRMP1, DCAF8L1, ACTRT2, GUSBP10, RP11-388M20.7, RP11-443I9.1, CHRNB1, NUCLEOLIN,
AHCYP3, KRTAP12-2, MSRB1P1, ACE3P, TESMIN, SPATA46, OR5A1, XKR7, SLC44A4, CAPN6, TENM1, ESRRB, DBNDD1, MAGEA1, HOXB7, FOXN4, PPP2R2B, AKAP8P1, DDX39AP1, ADGRA1, PGLYRP2, NAT8B, BMP7, SSX2B, CELA3A,
PRAME, SMC1A, ACTRT1, SMYD1, USP49, MYH7, RUFY4, ARL14EPL, SFTA3, OR56A4, TCP11X2, GRIP1, RAB11FIP4, MYH6, SPDEF, NASP, LHX1, DBF4B, LHX6, BPIFA1, ARPP21, AC006022.4, AF238380.8, FAM166AP1, FGF4,
FIGLA, IL6RP1, MS4A13, OR7E83P, RP11-230C9.1, RP5-1100H13.3, RP5-831C21.1, SPIC, TRIM49D1, YY1P1, SCN4A, SLITRK3, LIN28B, IGLC2, XAGE1A, CYP4F3, RP11-320N7.1, MYMK, C2CD3, CHRND, AVPR2, MYO1A, CD300LF, ADAP1, TNNI1,
BEND4, TNNT2, XRCC2, GATM, MYH14, CST9L, BCL6B, RP11-798K23.3, NXF2, AC093166.3, SBK1, PRSS33, RP13-228J13.10, OR10AH1P, CDX2, USH1C, NPY5R, KRT18P67, TRGC1, GABRA3, TACR3, SLC13A2, DMRT3, CYP4F22, RCSD1,
RASGRF1, C6orf15, CUX2, ST8SIA5, SPATA31A6, GPR179, CDH7, ZNRF4, CIR1P2, PAX7, HNRNPA1, ZNF714, OR10R3P, LBX1, ELMOD1, TRIM43, SMPX, SP9, CLVS2, MAGEB6, EFCC1, NIPAL1, BCAN, AC008069.2, SLC24A5,
RP11-766F14.2, FGFR4, UTS2R, BTNL9, PDE1B, NKX2-1, MYL2, SYK, ADGRV1, MSH5, OFCC1, PRRT4, ANP32E, UTF1, MRGPRD, FLT4, MYF5, GATA5, RP11-468E2.4, FGF22, HMX1, HAP1, WIZP1, CDH15, SMARCC1
